GO0005773 vacuole
Mus musculus, miEAA, miRWalk GO mature

microRNAs (10):
mmu-miR-149-5p, mmu-miR-15a-5p, mmu-miR-181a-5p, mmu-miR-19b-3p, mmu-miR-24-3p, mmu-miR-26a-5p, mmu-miR-324-3p, mmu-miR-362-5p, mmu-miR-541-5p, mmu-miR-758-3p
